Increased urinary copper concentration
Homo sapiens, Human Phenotype Ontology gene annotations

An increased concentration of copper in the urine.

Identifier: HP:0010839
Parent terms: is a Abnormal urinary copper concentration

Genes with this phenotype in their diseases (1):
- ATP7B (ATPase copper transporting beta): Wilson disease (OMIM:277900, 5/5)
